endoribonuclease complex
Dictyostelium discoideum, Gene Ontology annotations

A protein complex which is capable of endoribonuclease activity.

Identifier: GO:1902555
Parent terms: is a endonuclease complex
Child terms with annotated genes: ribonuclease MRP complex (8); tRNA-intron endonuclease complex (4); ribonuclease P complex (10); Las1 complex (1); rixosome complex (1)
Aspect: cellular component
Evidence codes: IEA electronic annotation

Genes annotated directly (3):
- DDB_G0288897 (hypothetical protein): part of, IEA
- pop5 (RNase MRP protein subunit): part of, IEA
- drpp21 (RNase P protein subunit): part of, IEA

Further genes annotated to more specific terms (14):
DDB_G0272176, drpp25, pop4, DDB_G0282855, pop1, DDB_G0273343, DDB_G0288027, drpp40, DDB_G0285335, drpp30, DDB_G0282155, drpp20, wdr18, DDB_G0273777
